microRNA set: nuclear speck
Species: Mus musculus
Database: miEAA, miRPathDB GO Cellular component mature

microRNAs (3):
mmu-miR-100-3p, mmu-miR-222-3p, mmu-miR-7085-3p
